Organism: Canis lupus familiaris
Source: Gene Ontology annotations
Aspect: biological process
Evidence codes: IBA biological aspect of ancestor; IEA electronic annotation

Genes annotated directly (1):
- DNAJC5 (DnaJ heat shock protein family (Hsp40) member C5): involved in, IBA; IEA

Genes annotated directly: involved in, IEA (8):
SYN1, ARHGDIA, PLD1, C9orf72, CASP3, BSN, PRKAR1B, PSEN1

GO term: regulation of synaptic vesicle cycle
Any process that modulates the frequency, rate or extent of the synaptic vesicle cycle.
Identifier: GO:0098693
Parent terms: is a regulation of vesicle-mediated transport
Regulates: regulates synaptic vesicle cycle
